Organism: Homo sapiens
Source: DoRothEA, low-confidence levels D and E
Confidence scale: A (highest, curated) to E (lowest, predicted from motifs or co-expression)

Confidence E, positive mode of regulation (1437):
TMC6 SYNE1 CRMP1 TNC KAAG1 CCN5 SLC35G2 SELENOO KCNA1 TMEM200A SECTM1 NXT2 EXT2 CAPN14 RSAD2 ID4 NUP98 KCNK15 VPS8 SFXN3 MPPED2 CLN8 DCAF11 SSX4B PDLIM7
SLC25A37 VEGFC CMA1 ADAM28 BLOC1S5 PLD6 JARID2 HOMER3 C2 OR2L8 PROCR SEC14L1 CDRT4 TP53I11 GRAMD1C SPRED1 LRRC32 PIK3C2A GAS7 HLA-DRB5 KANK2 STMN3 RARA KIRREL3 CDK4
EIF4EBP2 RABAC1 CEP76 VGLL4 ZNF385D USP9Y STAT6 SMC6 NT5E SND1 UBR3 STAMBP FBLN1 KAZN TCP1 RYR1 ANO3 GOLT1B UTY PODNL1 CA14 TIMP2 TMEM176B VDR CYP1B1
KIAA0930 ECSCR SLFN12L PIK3C3 CLEC1A PTH2 SEL1L2 ADRA2A C6orf132 ARHGAP24 SNAPC2 METTL17 OR52L1 FAM186A DCTN5 ANAPC4 C18orf32 PRRX1 DRAP1 RELB ALDH6A1 ADAMTSL1 FAP ARFGEF3 HAPLN3
KAT14 SLC17A3 ACTN1 CREBRF COL6A3 TEX26 CNTNAP5 USP48 SAMHD1 SCARA3 DLGAP4 GFOD1 CD83 ITGA5 ENO2 THSD7A PHLDA3 STS ASB11 PPP4R1 OR2L3 CDH12 NIPA2 MTPAP RHOC
ZNF718 TMEM256 ATL3 GNG8 FBXO6 ARHGAP28 TNFRSF19 FAM110A MCAM SSC5D MAD2L2 MMUT ZNF713 COL6A1 COL13A1 WDR35 DHRS7C TMEM14B GAPDH TAS2R31 FNDC11 MGP ACSM1 CCDC3 ST3GAL4
PTGER2 KCTD17 OR13A1 PDE4C TNFAIP1 ALOXE3 MICAL2 PAMR1 OR10C1 KIF5B GRK6 BACE2 ALLC CMTM7 GALNT8 ERN2 CSF1 PAFAH1B1 PEPD ARID4B ANXA11 TPST1 CST9L TNFSF13B TMEM69
LBP TVP23C-CDRT4 PRAF2 LMCD1 GAB1 IL13RA2 RNH1 SLC39A1 PKM KXD1 MFHAS1 OR51A4 LOXL1 WRAP73 GJD4 H4C12 SLC38A1 FAM174C C3 SLC39A8 SLCO1B3 PLEKHA4 CKAP4 CHI3L1 NICOL1
PTMA SBF2 SPRED3 MAPK8 VCX3B CFD SCN4B GMDS ZYX NKAPD1 STAT2 TOMM7 TM4SF1 DCTPP1 GALNT12 FOXL1 COQ10B RAB3IL1 MED15 TMEM107 RNF133 CILP2 HFE UAP1 WDR54
ATP6V0A4 TBCB SERPINH1 TIMP1 SMARCA4 UGDH OR56B4 DTX1 DPP6 TWIST2 APIP RANBP6 TFAP2A FAM20C IRX2 PHETA2 DNMT1 H2AC8 EEF1E1 CDC42EP1 MIGA2 ARMCX1 FGD1 ABCA7 UBQLNL
GRPR FNDC4 FIBP DIRAS3 ISCA1 UGT2B15 CXCL8 ZNF280B MID1 KEAP1 SFRP4 ACSL1 HDAC1 ELP1 NXT1 SLC17A2 ALDH1A2 ZNF337 HIPK3 SIX1 EXOC3L2 PSMB8 SRM FAM43B TYMP
ITGBL1 FRMD4A ARHGAP18 EBP RCN3 SPON2 DEFB132 MAGEB2 FES KANK1 SLC25A19 MCUB OR13C3 KLF14 STAT1 IKBIP LUM NKD2 LIPG EPS8L2 OSR1 STX18 ACKR3 CCN2 EMILIN1
OLFML2B FHL3 CLIC1 IFNA10 COL4A2 NRIP2 MEOX2 FKBP1A ADAMTS2 TSPAN11 ZNF705A OLFM2 PLOD2 RASSF1 GSK3B OR13C4 NSMF KRT17 RASAL3 TEKT5 AEBP1 FBLN7 LAPTM4A BANF1 SPATA13
DICER1 GRIN2D GMNN DBT YY2 ADD1 HLA-G ADAM12 SNX13 S100A6 CLLU1 VKORC1 DAB2 EML6 IER3 SCARF2 TMEM132E PTGIR DACT1 CDY2A TNP2 NRXN2 TUBAL3 SV2A COL18A1
PLEKHO1 BNIP3L MSL1 TEKT3 G0S2 YIF1B ITPR2 RABEPK TNFAIP6 TMSB10 GAP43 FGF20 STING1 APOL6 FKBP10 CERS5 PNRC1 HES4 NUDT7 CAPZA3 TRIM68 OR51A2 TIAM1 COL1A1 ACO2
NCAPD2 MMP14 CTXN1 CCDC7 EOMES NEK6 MAPK8IP3 TECTA UMOD MDFI VMA22 OR56A5 HDAC7 ST6GALNAC4 NRSN2 EDN1 TCEANC RAX2 SH2D3C CALM1 MAP3K8 CLEC4C PLAC9 GLIS3 TNRC6C
RECQL P4HA3 DKK2 H3C8 RNF150 DTD1 SHB NUCB2 H3C1 ARHGAP17 UMAD1 OSBPL1A SLC35F2 CYB5B CP AHNAK2 KDM4C HCCS SELP DCN MEOX1 CPEB4 OGN RFTN1 ZIC5
GOLGA8R SYNPO INHBA PFDN4 CCL19 PRSS22 PARP2 LPAR5 FAM231A UHMK1 OR3A3 ECHDC3 ACTB CDY1 FAM20A DCP1A SOX3 CHRNA7 DPYSL3 MALT1 FOXS1 TMEM18 CCT8 RFX3 SLC51B
KIF13B HLA-DQA2 VASP MAP2K3 PLA2G4A REG1B LMBRD2 PEX14 PRRG3 PICALM PML CHSY3 CLASP1 IRX2-DT PLPPR2 TMPRSS15 PITPNM1 TRIM47 CYB5R3 NR0B1 MVP RERE CYBA RPS6KB1 DPP4
NDUFB6 APLN TAL1 ARHGEF18 PLAA SSX3 TPO ZNF644 ADAMTS3 CLEC11A CXCL16 TRIM31 DAZAP1 LMNA NOP56 THPO ELANE CCDC85B LIF POLR1H ANGPTL2 CHODL MTAP EPHB2 AKR1C2
DCAF8L2 MAGEB1 P3H1 H2BC17 NCAPG2 H3C2 CDC25B NENF RIN1 CD276 CHSY1 OR52W1 TMED3 DACT3 CEMP1 LY6G6C PRMT8 AOAH PLPPR4 TBC1D5 STIL PLVAP CLMP FOXC2 EML3
PRPSAP2 ACSF3 CPLX1 SLC35G5 DEFB116 DZANK1 HSPBAP1 ARPC1B RESF1 C1orf122 C1orf216 FBN1 SLC43A3 ASGR1 OR9Q2 MUC15 HAUS7 NPM2 AMBRA1 PDGFA MYH3 RRBP1 MAP2K2 TSHZ2 GFPT2
RBKS STON2 AKAP17A DBN1 LOXL2 CLEC14A CHRD OR52N4 ZNG1A SFRP1 S100A3 EVC2 PLEKHO2 HAS2 KRTAP19-6 NOG CSN1S1 LY6E COLEC12 IL33 C11orf24 S100A4 RPP21 DKK3 CHRNB1
B9D2 TNKS ZNF557 ADAMDEC1 PRKG1 OAF VIM PTPRM CFAP61 GAS6 MTIF3 MRRF ETV1 NKAIN4 GPRC5A PIWIL2 AFG2B GOLGA6L7 HOXA9 BCAS3 ARID5A RSRP1 TMEM176A WFDC1 FAS
C1QL1 SAMD14 RTBDN LILRA6 CHN2 TMEM161A PRAC1 BCL3 AK4 SFRP2 ACAP1 LRRN4CL HLA-DPA1 PI16 HOXD4 BNC2 MRTFA ATP2B4 NTN1 INAFM1 SPECC1 BET1 SLCO3A1 AUTS2 GPR68
NFATC4 WNT11 OR10H4 SUCLG2 EMILIN2 NAB2 PDPK1 LY6G5C TUBGCP4 RTN4 PTK7 CHI3L2 DNM1 FLYWCH1 NANOGNB TGM3 PTMS FAT4 MTUS1 TEX15 ANKRD28 MFAP3L CERS1 TEAD2 WNT2
ID3 SCARA5 OR2L5 SERPINI2 CREB5 GPBP1 IL4R HSD3B7 SMAD3 RIMS1 BEST2 KLRC1 PRG4 MEIS3 HIC1 MALL BRINP2 S1PR2 SMTNL2 TGFBI COL1A2 RFX8 OLFML1 MCCC1 PHYHIP
VCX3A COL16A1 RAB34 LIN28A ZNF382 SULF1 ALK CD44 ROCK1 MRPL14 PPM1J KRT80 ALKBH5 RBM11 PCOLCE TNFSF9 SYCP2L DYRK4 IFI16 ZBTB14 MYL12B SNED1 NBL1 LOXL3 HMX3
FZD10 ADH1B COL10A1 INSC NUDT5 ADAM33 RGS3 NRL HMMR PGP OR1E1 LRRC23 KCTD1 PRNP DNAJC1 TAFA5 MYH9 PLCZ1 NFIB CLEC4G HSPB8 VPS54 NFXL1 ADCY3 TLE3
PLXDC2 SPHK1 CDSN H1-6 LVRN ARSJ SEPHS1 AKR1C4 CFHR3 CRIP2 C11orf96 VPS13D COL28A1 OR11A1 CFB NPHP4 KLRK1 C12orf75 ISG15 PLS3 TMEM39B SCNN1A OR10H3 GPR158 FSCN1
ALDOA AICDA CAGE1 HERC4 C17orf78 CADM3 PSME3 DIRAS1 PDP2 S100A11 CSNK1G1 EPB41 HLA-B LINC02914 IGFBP4 TMEM11 ETFA FKBP5 LPAR1 TGFB3 SRI ADORA1 CNGA3 DEXI CHD1
ARL2 BRD9 RBM17 EXT1 PTGES ATP8B2 MSH6 FLT3 YJU2B ABTB3 MLLT6 MARCHF3 ZNF385A CAMK2N1 SAA4 GABRA4 MXRA8 CTSG ACE2 FOXP2 COLQ ATOSA BOC ARHGEF2 FXYD5
MPDZ BICC1 COL6A2 USP1 SHISAL1 ARSI PRDM10 NAGPA C11orf42 LRCH4 C12orf57 CHPF OSCP1 IGF2 CNTNAP1 NUCB1 SPOCD1 ELF4 NCS1 CHP2 MFAP4 TPBG COPA DLC1 SLC4A7
CLEC3B HPCAL1 HMGA1 TNNC1 EIF4G3 TANGO2 GPR176 DPT ROGDI PSORS1C2 PRR5 SEZ6L2 SLC18A1 IFI6 LINC03041 NEDD9 EVI5L BTBD3 PYGL RAI14 SETD5 RANBP9 VASN SEMA7A SNRPN
NAPB L3MBTL4 CBR3 FAM43A SLPI VWA3A ADAM19 GHRL CAPRIN2 TESK2 JAM3 GTF2H4 ETV6 PLAU MRC2 PSMB1 RRM1 DAND5 KIF18A LRRC2 CDHR1 CFH BGN SNPH NOS3
BRSK1 METRNL ZNF558 SYNDIG1 DHTKD1 SLC7A8 MDGA1 NUP210 FBXO25 ESRRB OR2L2 IGF1 CEMIP2 NOTCH3 MEIOB STX5 SH3BGRL3 TWIST1 A4GALT MCTP1 ZNF705G PAPPA NEU1 CYP4F2 PTGIS
LBH CRYL1 ZNF493 NSD2 HAS1 PRPF8 HTR7 AQP5 CCDC171 STK32B PFKP MARCKS PDX1 FGD4 ZNF213 NKX2-2 ACOT7 TLR4 PIP5K1B ACE SMG1 ATP6V0A1 FZD2 DUSP4 ERFE
AGAP4 MARVELD1 PNPO ZDHHC13 PPP1R18 VLDLR CERCAM IFNA16 PCM1 PCYT1B MMP2 PRP4K LRRC4B MFAP2 CA12 MEDAG ABI3BP PDGFRL PDIA5 BST1 SULF2 RICTOR APBB1 FLNC TSPAN13
ZNF280D TRAPPC2 NRG1 SVIL NNMT TSG101 IGFBP7 GLIS2 ZNF200 IFT43 FOXC1 BATF3 TRABD2B PTHLH RASL12 LMO2 CPXM2 TBC1D4 SOSTDC1 S100A10 MCM9 SNX9 STEAP1 PLK2 GNGT1
LGALS9C KDM5A FGF7 COMT COMP GOLM1 LILRB5 ZMYND11 IFNA6 TRDMT1 PABPN1 HSD11B1 F10 PKMYT1 TBC1D20 ILF3 ZNF655 MAGEB3 TTC3 HSPA1A WNK1 DNAH6 ITGB3 PRSS3 OVCH2
USP35 CALCOCO1 AKT2 MRFAP1L1 ERG SLC35D1 PXN LEF1 ACRBP TVP23B ADA PGF ALDH1B1 CRISPLD1 AQP9 MLLT3 PALM GDI2 SHISA5 SEC31A FGF18 PHF12 ELP4 OR1G1 PTGFR
MIB2 TBC1D10A HIVEP3 LITAF NT5C1B-RDH14 MED8 TP53BP1 COL14A1 CCL21 SCN8A SLC35F4 AFG3L2 REX1BD CFAP65 FCAMR MYSM1 TVP23C BRD4 HDC SLC5A12 LXN RAB3GAP1 QDPR ARL16 C6orf62
ITGAD CLEC12A FBLN2 DHX35 STIM2 DSG1 UQCRHL MRPL51 BASP1 ADAMTS9 PLA2G2A ATP9B CPT1C GPSM1 KATNAL2 TNFRSF1A SLC7A7 CYGB TNFAIP2 TMEM91 REXO2 VCAN ASCL3 ARHGAP12 LSM2
TLNRD1 SLN PLEKHG2 PDE4D SLFN11 RERG PLCL2 DELE1 LONRF1 GUK1 MPZL1 UGT2B17 SLC24A5 LDAH TM9SF1 PDGFRB PRPS1L1 COL12A1 MTHFD1L LTBP1 MMP17 SELENOI PITPNM3 OTOR ZNRF1
IFITM3 C1R HEPACAM PRR30 CD70 EFEMP1 DPP8 UPF2 CCL2 VAMP5 C6orf15 RIN2 TMEM45A SAMD11 PCOLCE2 HGF LIMK2 CLSTN3 CDK8 PLAAT3 OR2J2 PRAC2 EDNRA APOL1 HORMAD2
OR52A5 PDZD2 ADAMTS7 GABRG1 VWA1 EMID1 WDR25 VPS13A LZTS1 UPF1 ZNF556 PCSK2 DTHD1 EMP1 GRM7 VAV2 CACNB3 MFSD12 STRAP TBX18 U2AF1 FREM1 MAGEE1 LAMA4 GCDH
LOX GSTK1 TRPV2 DNAAF5 HDHD2 HTR2A KIF6 PIEZO1 ISLR PSMB9 BRCA2 GRAP2 MYCN COL8A2 NSMCE3 SGMS2 XXYLT1 TUBB3 AKAP9 CRLF1 CLIP2 ANXA1 WBP1L SCN1B SEL1L3
CAVIN1 SMG6 ANTXR1 ASMT TPD52 OR1D2 S100A16 CDH11 PANK1 CNTLN SLCO1B7 IFT172 ADAMTS8 NRGN DHX15 FANCF OR2H1 A2M INF2 LSP1 CAPS2 TAS2R30 CATIP CRPPA LTBR
FGL1 CALHM2 TAS2R43 ALKBH7 THY1 THOC5 GALNT16 GLIPR2 TOX2 DRAM1 YWHAQ IL1R1 PPFIA2 SSBP4 EMX2 SEC24D KRTAP23-1 LSM5 ETFBKMT VPS39 SERPINF1 SEMA3F IFITM1 TGIF1 KRTAP6-2
MYCBP2 TRIP6 CD248 CLK3 KIAA1217 TAS2R46 GIP EVA1B FSHB LGALS9B OR2J3 S100A9 GLIS1 RAMP3 PDE6B PLD2 IL2RA SPSB1 LARP1 ACIN1 FNDC1 AGPAT4 SYT14 PCDH15 TGFB1I1
CYP3A43 RFX2 NPM3 GOLGA8O FHOD3 TAX1BP1 SH3GL1 SNCAIP DMD STK35 CDC42EP5 PXDC1 APBA2 ASB8 FEZ1 CNGB3 RNF212B PDLIM4 VWC2 BDKRB2 PPP1R8 TSGA13 SEPTIN5 TMEM98 C11orf58
CXXC5 CD200 PSMA8 FLCN SZT2 CHMP7 HRH2 TUBB6 SCIMP MBTPS2 TUBB CREB3L1 HTRA4 ARL4A ADGRE5 AGR3 NRM ZEB2 ITIH5 CLCF1 MGRN1 RPS27A RAB36 OR51B4 RALY
H3C13 SOX6 TNXB KRT25 H2BC5 TCTN3 VTI1A CCND2 KL RRM2 CRAMP1 PELO C10orf55 CBARP H4C3 TGFB1 LINGO1 APP NMRK1 BCAT1 VWA5A CTHRC1 FMOD MTARC1 CAPZB
ZNF596 NAPG PIAS4 LRRC15 ENG FBXL7 ZNF517 FRMPD3 GALNT15 RGS10 SHCBP1 CASP14 MAGEF1 TPM4 PTGFRN HRH1 STOM LCA5L DAP CLDN2 NEBL MSX1 NAV1 THBS2 TAGLN2
HILPDA PLAUR MYBPC1 LURAP1L SERPINE2 C1S SIX2 PLEKHA7 RARRES2 NGEF RCL1 EMP3 RTN4RL2 PTPN13 GTF3C2 IFI27L2 INSL4 SLC17A1 FSTL1 RMDN2 IGFBP6 PI4K2B GPR143 RAB32 SPTLC2
CNRIP1 CLDN11 BLTP1 PLCB1 HUNK SYAP1 ELMO1 NUMBL HLA-DRB1 MAOA P3H3 RGMA PCNX2 ACAN HSPA9 SCRG1 RCC2 MS4A6E MSC TLR8 COL5A1 CEP350 ENAM IER5L ECM1
DOK5 RAPGEF5 PUM1 TRAF3IP2 STEAP2 CAPN5 GASK1A CABLES1 CDR2L OTOF GUF1 DNTTIP2 GREM1 AK2 SOD3 BCL2L14 KHSRP KRT23 LRP1 RGS16 NOX4 RBMS1 DENND1C HMGN1 C1QTNF1
FAM180B KRTAP11-1 MAP1S CMTM3 RUNX1 MRGPRF XPNPEP2 KCNJ13 ABCC11 ANKLE2 CH25H IFITM2

Transcription factor: PRRX2 (paired related homeobox 2)
